Organism: Saccharomyces cerevisiae
Source: YeastEnrichr library GO Cellular Component 2018
Set type: genes annotated to a Gene Ontology cellular component

Genes (16):
DPB2 POL2 DPB4 SPT16 POL12 DPB3 PRI2 POL3 HCS1 POL1 POL32 PRI1 DPB11 POL31 DLS1 POB3

Gene set: nuclear replisome (GO:0043601)
